# positive regulation of cysteine-type endopeptidase activity involved in execution phase of apoptosis (GO:2001272)

Organism: Mus musculus
Source: miEAA, GO Annotations indirect mature

microRNAs (18):
- mmu-miR-466b-3p
- mmu-miR-3089-5p
- mmu-miR-125b-5p
- mmu-miR-296-3p
- mmu-miR-466p-3p
- mmu-miR-19a-3p
- mmu-miR-298-5p
- mmu-miR-759
- mmu-miR-466m-3p
- mmu-miR-1199-5p
- mmu-miR-876-5p
- mmu-miR-5135
- mmu-miR-351-5p
- mmu-miR-466c-3p
- mmu-miR-3082-5p
- mmu-miR-466o-3p
- mmu-miR-1b-5p
- mmu-miR-1195
